Organism: Candida albicans SC5314
Source: Gene Ontology annotations
Aspect: cellular component
Evidence codes: IBA biological aspect of ancestor; IEA electronic annotation

Genes annotated directly: located in, IEA (4):
- CAALFM_C208380CA (protein kinase activating protein)
- CAC2 (Cac2p)
- DNA2 (bifunctional ATP-dependent DNA helicase/ssDNA endodeoxyribonuclease)
- POL30 (proliferating cell nuclear antigen)

Genes annotated directly: is active in, IBA (4):
CAALFM_C106630WA, CAALFM_C107260CA, CAALFM_CR00060CA, PIF1

Further genes annotated to more specific terms (11):
- CAALFM_C107490CA (DNA-directed DNA polymerase alpha subunit)
- CAALFM_C505350WA (DNA primase subunit)
- CSM3 (Csm3p)
- HYS2 (DNA-directed DNA polymerase delta subunit)
- POL1 (DNA-directed DNA polymerase alpha catalytic subunit)
- POL3 (DNA-directed DNA polymerase delta)
- POL32 (DNA polymerase delta subunit)
- PRI2 (DNA primase subunit)
- RFA1 (replication factor A subunit protein)
- RFA2 (Rfa2p)
- YBL053 (Ybl053p)

GO term: nuclear replication fork
The Y-shaped region of a nuclear replicating DNA molecule, resulting from the separation of the DNA strands and in which the synthesis of new strands takes place. Also includes associated protein complexes.
Identifier: GO:0043596
Parent terms: is a replication fork; part of nuclear chromosome
Child terms with annotated genes: replication fork protection complex (2); nuclear replisome (9)
